Organism: Homo sapiens
Source: Harmonizome dataset COSMIC Cell Line Gene CNV Profiles
Set type: cell line
Association: gene-cell line associations by copy number variation of gene across cell lines
Measurement: copy number variation by microarray

High copy number (34):
- SPCS2 (signal peptidase complex subunit 2)
- TENM4 (teneurin transmembrane protein 4)
- XRRA1 (X-ray radiation resistance associated 1)
- GDPD4 (glycerophosphodiester phosphodiesterase domain containing 4)
- PAK1 (p21 (RAC1) activated kinase 1)
- NARS2 (asparaginyl-tRNA synthetase 2, mitochondrial)
- AQP11 (aquaporin 11)
- KCNE3 (potassium voltage-gated channel subfamily E regulatory subunit 3)
- LIPT2 (lipoyl(octanoyl) transferase 2)
- GAB2 (GRB2 associated binding protein 2)
- AAMDC (adipogenesis associated Mth938 domain containing)
- CLNS1A (chloride nucleotide-sensitive channel 1A)
- RSF1 (remodeling and spacing factor 1)
- POLD3 (DNA polymerase delta 3, accessory subunit)
- TPCN2 (two pore segment channel 2)
- MIR548K (microRNA 548k)
- FADD (Fas associated via death domain)
- MYEOV (myeloma overexpressed)
- PPFIA1 (PPFI scaffold protein A1)
- FGF3 (fibroblast growth factor 3)
- ANO1 (anoctamin 1)
- CTTN (cortactin)
- FGF4 (fibroblast growth factor 4)
- CCND1 (cyclin D1)
- FGF19 (fibroblast growth factor 19)
- LTO1 (LTO1 maturation factor of ABCE1)
- MRGPRX1 (MAS related GPR family member X1)
- MIR5579 (microRNA 5579)
- MIR708 (microRNA 708)
- RNF169 (ring finger protein 169)
- CHRDL2 (chordin like 2)
- MIR4696 (microRNA 4696)
- INTS4 (integrator complex subunit 4)
- SHANK2 (SH3 and multiple ankyrin repeat domains 2)

Gene list: MDA-MB-175-VII
